# SUZ12 16625203 ChIP-ChIP MESCs Mouse

Organism: Mus musculus
Source: Enrichr library ChEA 2022
Set type: target genes near binding peaks of a transcription factor in ChIP experiments
Resource: https://maayanlab.cloud/chea3/

Genes (944):
Grp, Abca4, Abca5, Dcc, Abhd3, Abhd6, Ccr9, Adam10, Adamts18, Adamts19, Adamts2, Adamts20, Adamts1, Adamts5, Adarb2, Adcy2, Adcy8, Adcy9, Adcyap1r1, Add2, Adm, Adora1, Adra1a, Adra1d, Adra2b, Adrb1,
Aebp1, Agbl2, Aldh1a2, Alk, Alox12b, Alox15, Alx3, Alx4, Angpt1, Antxr1, Antxr2, Ap3s1, Apba2, App, Ar, Arg2, Arhgap20, Arsb, Arx, Asb13, Asb3, Ascl1, Astn2, Atf3, Atoh1,
Atoh8, Atp12a, Avp, Avpr1a, B3gat2, Bace2, Bach2, Baiap2l1, Barhl1, Barx1, Barx2, Bcan, Bcl11a, Bcl2l11, Bcl6b, Bdkrb2, Bdnf, Bicc1, Bmi1, Bmp2k, Bmp3, Bmp4, Bmp6, Bmp7, Bmp8a,
Bmper, Bsx, Btg3, Btn1a1, C1ql1, C1ql3, C1qtnf4, Cabp7, Cacna1e, Cacna1g, Cacna2d3, Cacnb3, Cacng4, Cadps2, Calca, Caln1, Camk1d, Camk2d, Camkk1, Card10, Cartpt, Caskin1, Casp12, Casr, Cav1,
Cbln2, Cbln4, Cbs, Cbx2, Cbx4, Cbx8, Ccbe1, Cckbr, Ccnd2, Cd14, Cd83, Cdc50b, Cdc6, Cdh11, Cdh13, Cdh2, Cdh20, Cdh22, Cdh4, Cdh8, Cdk5r2, Cdkn2a, Cdkn2c, Cds1, Cdx2,
Cebpa, Celsr2, Ch25h, Chchd2, Chgb, Chrd, Chst11, Chst2, Chst8, Cldn23, Clic6, Clstn1, Cnih3, Cnn3, Cnr1, Cntfr, Cntnap1, Coch, Col12a1, Col15a1, Col19a1, Col27a1, Col2a1, Col4a1, Col4a2,
Col8a2, Colec12, Comp, Corin, Cpne7, Crabp1, Creb1, Crhbp, Crhr1, Crmp1, Cryba2, Cuedc1, Cx3cl1, Cxcl12, Cxcl14, Cxcl16, Cxcl5, Cxcr4, Cxxc4, Cygb, Cyp1b1, Cyp24a1, Cyp26a1, Cyp27b1, Daam2,
Dach1, Dact1, Dbx1, Dcdc2a, Dgat2, Dio3, Disc1, Dkk1, Dkk2, Dlk1, Dll1, Dll4, Dlx1, Dlx2, Dlx3, Dlx4, Dmrt2, Dmrt3, Dmrta1, Dmrta2, Dnaja4, Dpf3, Dpp10, Dpysl4, Dpysl5,
Drd4, Dtx3l, Dusp14, Dusp2, Dusp26, Dusp7, Ebf1, Ebf2, Ebf4, Edaradd, Edn1, Eef1a2, Efhd1, Efna5, Efnb2, Egfr, Egr2, Egr3, Egr4, Elovl4, Emilin2, Emilin3, En1, En2, Eno2,
Enpp1, Eomes, Epas1, Epb41l4b, Epc2, Epha5, Epha7, Epha8, Ephb1, Erp29, Espn, Esx1, Etnk2, Evx1, Evx2, Faah, Fbn1, Fbn2, Fev, Fgf11, Fgf18, Fgf20, Fgf3, Fgf5, Fgf8,
Fgf9, Fgfr3, Fgfrl1, Fgl2, Fhl2, Fjx1, Fli1, Flrt2, Flt1, Flt3, Flt4, Fndc4, Foxa1, Foxa2, Foxb2, Foxc1, Foxc2, Foxd1, Foxd4, Foxe1, Foxe3, Foxf2, Foxl2, Foxq1, Fras1,
Frat1, Frzb, Fst, Fstl4, Fxyd7, Fzd1, Fzd10, Fzd2, Fzd3, Fzd6, Fzd7, Fzd8, Gab1, Gab2, Gabra1, Gabra2, Gabra4, Gabra5, Gabrb1, Gabrb2, Gabrg3, Gad2, Gadd45g, Galnt12, Galnt3,
Galnt6, Gata3, Gata4, Gata5, Gata6, Gbx2, Gcgr, Gdf10, Gdf6, Gdf7, Gdnf, Gfra1, Gfra2, Ggn, Ghsr, Gjb2, Gjd2, Glrb, Gnal, Gnao1, Gp5, Gpc5, Gphn, Gpr12, Gpr149,
Gpr150, Gpr26, Gpr6, Gpr83, Gprc5b, Gpsm2, Grem2, Gria2, Grid1, Grid2ip, Grik1, Grik2, Grin2a, Grin2c, Grm1, Grm3, Grm7, Gsc, Gstm5, Hand1, Hapln4, Hectd2, Hecw2, Helt, Hes1,
Hes5, Hes7, Hey2, Heyl, Hhex, Hhip, Hic1, Hip1, Hipk2, Hivep3, Hmga2, Hmx1, Hmx2, Hmx3, Hoxa1, Hoxa10, Hoxa11, Hoxa13, Hoxa2, Hoxa3, Hoxa4, Hoxa5, Hoxa6, Hoxb1, Hoxb13,
Hoxb2, Hoxb3, Hoxb4, Hoxb6, Hoxb7, Hoxb8, Hoxc10, Hoxc12, Hoxc4, Hoxc5, Hoxc6, Hoxc9, Hoxd10, Hoxd11, Hoxd13, Hoxd9, Hpcal4, Hpse, Hr, Hs3st1, Hs3st3b1, Hs6st3, Hsd17b1, Hsf4, Hspa1a,
Hspa1b, Hspa1l, Htr1a, Htr1b, Htr1f, Htr6, Htr7, Ier5, Igf1, Igf2, Igfbp4, Igfbp5, Igfbp6, Igfbpl1, Ihh, Il15ra, Insm1, Insm2, Irf2, Irf4, Irf5, Irs4, Irx1, Irx2, Irx3,
Irx4, Irx5, Isl1, Isl2, Itga7, Itpka, Itpr2, Jph1, Jun, Kazald1, Kbtbd2, Kcna1, Kcna2, Kcna3, Kcna5, Kcna6, Kcnab2, Kcnc4, Kcnd2, Kcnf1, Kcnh1, Kcnip4, Kcnj2, Kcnj8, Kcnk12,
Kcnk13, Kcnk2, Kcnma1, Kcnq3, Kcns2, Kcns3, Kctd15, Kctd8, Kif1a, Kirrel3, Klf2, Klhl1, Mafa, Kremen2, Ky, Lats2, Lbh, Lef1, Lepr, Lgr5, Lhx2, Lhx3, Lhx5, Lhx6, Lhx8,
Lmbrd1, Lmo1, Lmx1a, Lmx1b, Loxl3, Lpl, Lrat, Lrba, Lrfn5, Lrp8, Lrrc8c, Lrrk1, Lrrn1, Lrrtm1, Lrrtm3, Ltb4r2, Ltbp2, Ltc4s, Luzp2, Ly6h, Lyzl4, Mab21l1, Mab21l2, Mafb, Magel2,
Man1c1, Map3k1, Map3k5, Ebf3, Mapt, Marveld3, Mast1, Matn4, Mc4r, Mef2a, Meis1, Meox2, Mesp1, Metrnl, Mixl1, Mllt3, Mmp12, Mmp15, Mmp16, Mmp17, Mmp9, Moxd1, Mpp2, Mpp3, Mrc2,
Msx1, Msx2, Mtnr1b, Myod1, Nab2, Nags, Nebl, Nefl, Negr1, Neto1, Neurod2, Neurog1, Neurog2, Neurog3, Nfatc1, Nfia, Nfib, Nfic, Nfil3, Nfix, Nhlh2, Nid1, Nin, Nkd1, Nkd2,
Nkx1-2, Nkx2-2, Nkx2-3, Nkx2-4, Nkx2-5, Nkx2-6, Nkx6-1, Nkx6-2, Nmbr, Nmnat2, Nog, Myc, Nol4, Npas1, Npas2, Npas4, Nphp4, Nphs2, Npnt, Nppc, Npr3, Nptx1, Nptx2, Npy, Npy2r,
Nr2e1, Nr2f2, Tec, Nrn1, Nrp1, Nrp2, Nsg1, Nt5e, Ntf3, Ntm, Ntn1, Ntn4, Ntrk1, Ntrk2, Ntrk3, Ntsr2, Nxn, Nxph2, Ocln, Olig1, Olig2, Olig3, Onecut1, Onecut2, Onecut3,
Opcml, Oprd1, Id3, Osmr, Osr1, Osr2, Otp, Otx1, Otx2, Ovol1, Oxt, P2rx2, Paqr4, Paqr9, Parp12, Parp9, Pax1, Pax2, Pax3, Pax5, Pax6, Pax7, Pax8, Pax9, Pcdh1,
Pcdh10, Pcdh18, Pcdh7, Pcdh8, Pcdha2, Pcdha3, Pcdha4, Pcdha6, Pcdha7, Pcdhb3, Pcdhb8, Pcdhga10, Pcdhga11, Pcdhga12, Pcdhga2, Pcdhga3, Pcdhga4, Pcdhga5, Pcdhga8, Pcdhga9, Pcdhgb2, Pcdhgb5, Pcdhgb6, Pcdhgb7, Pcdhgc3,
Pcdhgc4, Pcdhgc5, Pcsk1, Pcsk5, Pcsk9, Pde3a, Pdgfra, Pdik1l, Peg10, Peli2, Pfdn4, Pgr, Phactr1, Phf19, Phlda2, Phldb1, Phox2b, Pik3ap1, Pitx1, Pitx3, Pkib, Pkp1, Plcxd3, Plekhg3, Plxna4,
Plxnc1, Pnmt, Podxl, Podxl2, Rbp4, Pou3f2, Pou3f3, Pou3f4, Pou4f2, Pou4f3, Ppara, Ppfia2, Ppm1e, Ppm1l, Ppp1r14c, Ppp2r2c, Prdm1, Prdm16, Prdm8, Prima1, Prkag2, Prkca, Prkg2, Rax, Prok2,
Prox1, Prss12, Ptger3, Ptger4, Ptgir, Pthlh, Ptp4a2, Ptpn13, Ptpro, Ptprt, Ptpru, Ptx3, Pmp22, Pygb, Rab20, Rab38, Rab6b, Ramp2, Rasd1, Rasgrf1, Rasgrf2, Rassf5, Rcsd1, Rel, Reln,
Rem1, Rgl3, Rgma, Rgs10, Rgs17, Rgs2, Rgs20, Rheb, Rhod, Rhoj, Rims2, Ripk4, Rnf150, Rnf24, Robo2, Ror1, Ror2, Rpusd4, Rrs1, Rspo1, Rtn4r, Rtn4rl1, Rtn4rl2, Rxrg, Ryr2, Scarf2,
Scube1, Sdc3, Sdk2, Sema3a, Sema3c, Sema3d, Sema3e, Sema5b, Sema6a, Sema6d, Serpine2, Setd7, Sez6, Sez6l, Sfrp1, Sfrp2, Sfrp5, Sgce, Sgip1, Sgk3, Sgpp1, Shc3, Shh, Shox2, Sidt1,
Sim1, Six1, Six2, Six3, Six6, Slc13a5, Slc16a11, Slc16a2, Slc16a9, Slc17a6, Slc17a7, Slc1a6, Slc22a3, Slc22a4, Slc24a2, Slc25a21, Slc30a2, Slc30a3, Slc32a1, Slc34a2, Slc35f1, Slc38a3, Slc5a12, Slc6a2, Slc6a4,
Slc7a10, Slc7a8, Slc9a9, Slco1c1, Slco2a1, Slco3a1, Slfn5, Slit2, Slitrk3, Smarca2, Smoc2, Smo, Smpd1, Snap91, Sncaip, Snph, Sorcs2, Sox18, Sox21, Sox7, Sox8, Sox9, Sp7, Sp8, Spock3,
Spon1, Spsb4, Srd5a2, Srms, Srsf12, Sstr1, Sstr4, St14, St6gal2, St8sia2, St8sia3, St8sia4, St8sia6, Stac, Stac2, Steap4, Stk10, Stk32b, Stk32c, Stxbp6, Svep1, Sycp1, Syn2, Synpo2l, Syt10,
Tacstd2, Tal1, Tal2, Tap2, Tbr1, Tbx15, Tbx18, Tbx2, Tbx20, Tbx3, Tbx4, Tbx5, Tcf21, Tdrd6, Tesc, Tgfb1, Tgfb2, Tgfbr1, Thbd, Thpo, Thy1, Tiam2, Tifa, Tll1, Tlx1,
Tlx2, Tlx3, Tm6sf1, Tmeff2, Tmod2, Tmprss2, Tnfaip2, Tnfrsf11a, Tnfrsf19, Tnfrsf1b, Tnfsf11, Tox, Tpm1, Tpm2, Traf5, Trhde, Trim44, Trim50, Trim65, Trim9, Trpc4, Trpc5, Trpc6, Trpv4, Tulp1,
Twist2, U2af2, Ube2j1, Uchl5, Ucn, Unc13b, Unc5b, Unc5c, Unc5d, Uncx, Ust, Vav3, Vax1, Vax2, Vgll2, Vipr1, Vsx1, Vwa2, Wdr54, Wnt1, Wnt10a, Wnt16, Wnt2, Wnt2b, Wnt3,
Wnt3a, Wnt5a, Wnt5b, Wnt6, Wnt7a, Wnt9b, Wt1, Yaf2, Ybx2, Zar1, Zc3hav1, Zfpm1, Zfpm2, Zic1, Zic2, Zic4, Znrf4

Study: PMID:16625203
